Factor: ZNF24 (zinc finger protein 24)
Organism: Homo sapiens
Source: ChIP-Atlas target genes
Method: ChIP-seq peaks within 1 kb of the transcription start site, averaged over public experiments; at most 1,000 genes are listed

Genes ranked by mean peak score (1000):
ATP6V1F, PRTN3, ZFP69, VGF, UBE2V1, DOHH, UBALD2, UBE2I, PDXK, NFKBIE, UBE2N, SNX8, BOLA3, PUSL1, ACAP3, ZC3H13, DLG1, POLG, FBXW7, ILF2, KRT8, PRMT5, CFAP418, POLR3E, KNL1,
NCOA7, IFT81, DNMT1, SACM1L, TIA1, DPP9, DCT, METTL26, GXYLT2, ITM2C, YTHDC2, SLC12A5, B4GAT1, B2M, TRPM4, B4GALT5, LTA4H, CRTC1, ASL, ZNF668, LUC7L2, FMC1-LUC7L2, FMC1, HSPA6, LSM10,
ZNF646, SNRPG, GSTA4, NDUFS7, HNRNPA2B1, CBX3, COTL1, HES6, FBXO31, RNASEK, KIFC1, MYNN, MYH10, RPP14, HTD2, PPP6R3, USP10, RAB11A, GPR137, ARMC9, BCAR3, MRPL39, H4C8, CSK, ARL8B,
TMEM259, NAIF1, LGR6, BAD, C6orf136, NUDT3, SIGLEC6, STRBP, ERGIC1, CRY1, ALDH18A1, SLC39A10, TBXAS1, HIPK2, PER2, RNASE4, ANG, ZNF839, EPC2, PPP1R14A, EIF4G2, TRMT2A, RANBP1, SEPTIN7, PI4K2A,
POGLUT3, DDX17, IREB2, WDTC1, NCLN, HMGN4, USP31, BRI3BP, ZNF275, TRAPPC9, DAGLA, ALOXE3, DICER1, NME1-NME2, NME1, PPEF1, NQO2, OGA, CCL24, SHF, MED13L, ABCA7, ETS1, XPO7, ADCK1,
NCF1, RPS29, RPL35, ARPC5L, MIF, RAN, SLC25A25, ZSCAN5A, INAVA, MAP7D3, SARAF, WASF2, GIT2, OAZ3, MRPL9, POC1B-GALNT4, RD3, TMEM181, UHRF1, PPP1R12C, AACS, TATDN1, NDUFB9, SLC25A28, CDC25B,
EMSY, EML2, CCDC107, JAK2, GBA1, ALKBH7, UBALD1, MED16, LYL1, STK40, CHAF1A, GABARAP, CEP43, PPIL1, ERCC1, CYP4F8, H4C3, SULT2B1, NDUFAF5, ESF1, PPIL3, NIF3L1, LOC102723996, ICOSLG, CFAP46,
SARS2, MRPS12, HPS5, GTF2H1, PRPF8, CYP4F11, KCNK7, GSK3B, DHX16, MCTS1, ENTPD7, TOP3B, TMC6, PLEKHG2, WBP4, ELF1, TRPC7, DUSP12, TNF, DIP2B, HEATR1, LASP1, NPAS4, RARS1, ADGRE5,
NCS1, MTHFD2, MAP3K13, B3GNT3, ZFAND6, TOB1, RHOD, AURKAIP1, ARHGEF1, GAL3ST1, SLC22A17, DDX42, CCDC47, TIMM50, SLC35E2B, CSNK1G3, NEU4, RSF1, AAMDC, SMARCC2, IFNAR2, NIPAL1, CNGA1, HTATSF1, TAF1B,
ITGAX, PDE7A, PPP5D1P, CALM3, TRIB1, E2F2, SMAP2, IFFO2, TFAP2A, SUSD1, TNFRSF12A, DCBLD1, CMIP, MAP3K1, DNAJA4, MSMO1, REXO1, ZNF497, KPNA5, MAN1B1, RNF216, EIF2B3, AFG1L, F8, KDM3A,
ZNF195, DNAI3, POLR2J3, CAPN15, TMEM119, INO80C, SLC29A2, DOK4, PMS1, ORMDL1, ERLEC1, ASB3, IPO8, SGK3, SMIM12, LIMK1, PSMD9, HPD, RPGRIP1L, FTO, EIF3E, PAXBP1, CHLSN, EPOP, TIPIN,
ZBTB17, MSANTD3, MCM10, FBXW11, MRTO4, EMC1, YIF1B, NUF2, USP49, PEX3, ADAT2, MAPK8, PHF19, GIPC1, TTC39A, PHF12, NEDD9, CDKN2D, STX18, KIF16B, TRIP4, MOB3C, RBBP5, C2orf72, SLC27A4,
ALG13, DYNLRB2, WDR74, MYEOV, IRF3, BCL2L12, MRTFA, TNIK, TRUB2, COQ4, ZNF502, SLC38A8, MYL12B, BPIFB6, ICAM1, STX16, CAPRIN2, RAPH1, ABT1, SLC39A3, CFAP36, SRSF1, TRIM37, MOB1B, TTC21B,
PGBD2, PRORP, PPP2R3C, SUPT7L, SLC4A1AP, RUNX3, SLC44A2, SSBP1, SLC71A2, GTF2A1, TH, SRGAP2, RUMY1, GRAP2, CSF2RB, RUMY3, TFB1M, RPS7, CCNE1, CASC3, STAT6, SRGAP2B, RUMY4, CPLANE2, XRCC5,
KDM2B, ZMPSTE24, WBP2, MED23, ATXN2L, FOCAD, MBD2, ASCC1, ANAPC16, EXOSC5, BCKDHA, SPDYE14, SPDYE10, KLHL36, ZNF579, SF3A3, OR1F1, CRHR1, STRIP1, PRKCD, MDM2, PAPOLA, RBSN, SMG8, NDUFB3,
HYCC2, GOT2, GINS1, ZNF280A, GTF2F1, SURF6, DNM2, PRAME, CNEP1R1, MTIF2, SPECC1, GTF2H4, NOTCH2NLC, GYG2, ARHGAP33, PPP2R2A, LOC390877, C18orf21, LZTR1, MTF2, CASTOR2, AARS2, VPS4A, HEMK2, TEFM,
DDX49, COPE, PIGF, CRIPT, SMARCD2, INTS2, MRPL40, HIRA, EIF2D, CDC42SE2, CCDC50, NUP214, DEDD, WASHC2C, ITGB3BP, EFCAB7, NDUFS3, KBTBD4, GABPB2, SLC33A1, INTS12, GSTCD, CTNNA1, PALM2AKAP2, DCST1,
LMTK1, GTF2H2C, CTBS, GALNT2, GPI, RPL26L1, UBE2L3, NDUFAB1, MAST1, CRKL, TAF4B, DMAP1, JMJD1C, IPO4, MICOS10-NBL1, MICOS10, ODAD1, TMEM242, SNRPE, RAB14, GSN, MGRN1, SPATC1L, RBM28, TPM3,
SLC25A4, DDX5, AP3S2, CPPED1, ARHGAP35, GTF2H2, NARS2, CCND3, GTF2H2C_2, SLC35E2A, KDM1A, RPL27, INTS9, HMBOX1, BMS1, ZNFX1, DYNLT4, BTBD19, DENND1A, ATP5MC2, CHCHD1, PPP1R14B, VTA1, NMBR, ZNF484,
HTR5A, NOL12, UTP3, FAM227B, DTWD1, RPL37, DCLRE1B, AP4B1, DCAF10, CCNI, PAFAH2, C7orf25, PPIL2, CD33, SRGAP2C, RUMY2, PPP6C, MEIS1, MISO1, RAC1, SMG7, CFAP92, RBM17, MAN2A2, ZNF408,
GP1BB, ARHGAP1, SGMS2, ALDH3B1, ZNF292, ARFGEF2, NOTCH2, MYH7B, GSS, TNPO3, FAM220A, SRXN1, DSTYK, GALNT1, MYO1C, B4GALT3, YJU2, ZNF335, PIH1D2, NKAPD1, DRG2, MATCAP1, DNAJB12, LPIN3, HEXA,
HUS1, DYSF, KLHL20, HACL1, BTD, WDR36, TMTC3, CEP290, SRFBP1, MBNL1, PSMD7, VPS13B, TAL1, NUMA1, LRTOMT, GPHRB, CDK5RAP1, SERPINI1, PDCD10, KRR1, UFD1, CDC45, OR8G2P, COX16, C2CD2,
TRMO, ATP13A2, NUP155, RPS6KL1, CCAR2, MANSC4, KLHL42, PGAM1, ALG9, SLC5A5, CCDC28A, SH2B1, ZNF24, TMEM248, PDCD7, AP1M2, NOTCH2NLA, CAPNS1, GNB2, SMN2, SMN1, NOTCH2NLB, TOMM40, ELOVL1, GPHRA,
LAMP1, HMGB3, FABP6, RHOG, VPS33B, PLCXD2, ZCCHC24, DCP1A, BACH2, CCDC59, GSDMD, PREPL, CAMKMT, COMMD2, RPS26, TPR, ODR4, TOR1A, EIF1AD, BANF1, GOLGA8B, CYTH4, PPM1D, PHRF1, ZNG1E,
ZNG1C, TNFRSF8, EIF2B5, BAG6, INO80B, NFU1, IDS, TTI2, TMEM101, DPY19L4, SPPL3, POLDIP3, SIRT4, KAT5, PSEN2, CCNC, BAZ2A, DOCK8, FAM133B, ZBTB45, TUT1, MRPS31, PDE12, FLRT1, GOLGA6L7,
NOL8, CENPP, RPS20, USPL1, HMGB1, PPIP5K2, GIN1, PIAS3, STOM, SERP1, EIF2A, AIM2, LRP6, CCDC43, SLC24A1, INTS14, RPA2, TFPT, PRPF31, EBAG9, TTC4, FZD1, HAGH, FAHD1, RPL5,
SPDEF, COPS7B, OBSL1, INHA, CCNT1, CLPTM1, ZCCHC4, OAS3, FRA10AC1, NAPA, DPM3, KLHL12, VPS33A, ABCF3, SF3B6, FAM228B, ZSCAN22, PPP6R1, AJUBA, PARP2, NFE2L2, MRPL27, KANSL3, EME1, TACO1,
RNF145, DNAJC25-GNG10, DNAJC25, USP17L5, USP17L30, USP17L29, USP17L28, USP17L27, USP17L26, USP17L25, USP17L24, P2RX6, TOR1AIP1, KAT6A, SNRNP35, EFTUD2, DNAAF19, ATXN7L2, PPP4R3A, ABCA3, BCL2L1, MRPL21, IGHMBP2, DHX40, NOP16,
HIGD2A, EYA2, MPHOSPH6, TRIAP1, HOMER1, PTPMT1, PCBP2, CELF1, ZSCAN30, ARNT, ACY1, SEC22B, POLR3B, PDE4A, ABCB9, THOC5, ZNF189, MRPL50, GTPBP3, ZSCAN25, ASCC2, CITED4, CYB5R4, KLHL23, PFDN4,
RPS14, OTOG, SLX9, LRRC59, BRF2, NFYC, MRPL44, MRPL54, APBA3, ITFG2, ATR, ALDOA, IFI30, CCDC97, UPRT, KXD1, ABCB7, HINT3, ZNF582, TEX101, GPR65, DDIT4, PDGFB, MARCHF7, SPHK2,
RPL18, KHK, SNRPB, HIKESHI, ANKRD13C, DYNC2I2, SYS1, UCHL5, RO60, DGCR8, SEC24D, SUPV3L1, SCNM1, LYSMD1, THAP1, PARK7, TATDN3, NSL1, BID, ATAD2, NMNAT1, LZIC, CCDC88A, ZNF391, LSM5,
RNF20, C22orf39, ELAVL1, STXBP3, MAN2C1, RRP15, MRPS18C, HNRNPH1, HK1, HELQ, API5, SFSWAP, TMEM41A, ZKSCAN2, GTF2H3, EIF2B1, UBE2Q1, RAB33B, GGPS1, ARID4B, HSP90AB1, ZNF3, CALM2, NDUFAF1, BRD7,
TMEM222, VSIR, SERHL2, CLTC, UBE3B, SELENOH, H4C15, H4C14, TRPV4, ADGRE2, TUBE1, SLC25A16, NUP107, FAM229B, LAMTOR5, PGA3, SSH2, SPNS1, ATXN2, DDX41, MVK, ZNF764, CSDE1, TLE2, WASHC5,
NSMCE2, GAGE2C, GAGE2B, GAGE2A, TENT2, ADPRS, CCDC174, C12orf57, AP1G1, TCP10L, CCNL1, MARCHF2, SRSF7, ZNF451, ZBTB6, MRPL48, DHX8, WFDC10A, SPRING1, RNFT2, PAXX, IFNAR1, ECE1, CCDC7, TMEM18,
SEPTIN11, MDM4, IL17F, INKA2, DDX20, HARS2, HARS1, CMKLR1, STX6, GTF3C3, DDX1, CRB1, ZBTB40, NEURL2, MRPS23, CTSA, THAP7, KRABD3, SEC23B, RBM8A, NKIRAS1, REXO4, ABCF1, PPP2R5A, NECAP2,
MFAP3, FAM114A2, HINFP, IMMP2L, TRAF6, SETDB2, RPL6, CAB39L, PRRG2, NOSIP, FKBP8, ZNF165, BRAP, ACAD10, DDX18, SLC37A3, NAGK, MTFR2, SLC35A3, INTS5, FBXW8, RSPH3, ZNF529, ZNF674, CFAP107,
COPS4, FMNL2, OSCAR, NDUFA3, SLC44A1, CPLX2, CYP4V2, VPS52, RPS18, UBOX5, FASTKD5, WDR89, BRWD1, VPS50, NRBF2, HEPACAM2, CDIPT, PAMR1, NOL7, GFM1, NDUFS4, CENPF, RPS19, RAD52, PSMB4,
LRIF1, ATAD3A, RPL31, SOD2, PALLD, PTPN1, TRMT1, PSMD5, PRPF18, HNRNPH2, SPACA6, ATP5MC1, RMND1, PLD3, MXRA7, DDX39B, C19orf47, DCPH1, PEMT, EFCAB5, STAT3, INTS7, DTL, PIK3R3, THOP1,
TEX261, PRPSAP1, MITD1, RAG1, SPG11, LTN1, RPS8, CDK12, USP30, PRR29, TRIM44, RFC3, FNTB, ALKBH3, TMEM59, TMEM37, LINGO1, RNPS1, TSTD2, NCBP1, CSTF2, FOXK1, ALOX5, MRPS33, SECISBP2L,
SAR1B, IFT56, WHR1, DXO, CACYBP, DELE1, AHCY, RBM45, CSTF2T, MAPK1, IFT38, LCTL, MRPL42, LEO1, ZNF18, ZC3HC1, RNF43, MRPL1, LMAN2, NSUN4, UQCC2, SEC63, RHCE, ZNF564, TSLIG3B
